corneal dystrophy-perceptive deafness syndrome
Homo sapiens, Rat Genome Database disease ontology annotations

A syndrome characterized by congenital corneal endothelial dystrophy and progressive, postlingual sensorineural hearing loss that has material basis in homozygous or compound heterozygous mutation in the SLC4A11 gene on chromosome 20p13.

Identifier: DOID:0111620
Synonyms: CDPD; CDPD1; congenital corneal dystrophy, progressive sensorineural deafness; Corneal Dystrophy and Perceptive Deafness; corneal dystrophy and sensorineural deafness; corneal dystrophy with progressive deafness
Parent terms: is a autosomal recessive disease; is a sensorineural hearing loss; is a syndrome; is a corneal dystrophy
Evidence codes: EXP inferred from experiment; IAGP association of genotype and phenotype

Genes annotated directly (1):
- SLC4A11 (solute carrier family 4 member 11): EXP from CTD; IAGP from ClinVar; IAGP from OMIM; 20 more
